# GPCRs Class B Secretin-like

Organism: Homo sapiens
Source: miEAA, miRPathDB WikiPathways mature

microRNAs (2):
hsa-miR-6827-3p, hsa-miR-139-5p
